Set: cholesterol biosynthetic process (GO:0006695)
Species: Drosophila melanogaster
Database: FlyEnrichr library GO Biological Process GeneRIF Predicted zscore
Set type: genes predicted for the term from their co-expression with genes already linked to it

Genes (70):
- Lapsyn (Leucine-rich repeat activity-regulated protein at synapses)
- Gli (Gliotactin)
- Lpin (Lipin)
- ninaC (neither inactivation nor afterpotential C)
- Inx3 (Innexin 3)
- Rh5 (Rhodopsin 5)
- cry (cryptochrome)
- HDAC6 (Histone deacetylase 6)
- ltl (larval translucida)
- eas (easily shocked)
- Start1 (Start1)
- AdamTS-A (ADAM metallopeptidase with thrombospondin type 1 motif A)
- Gk1 (Glycerol kinase 1)
- noc (no ocelli)
- Pph13 (PvuII-PstI homology 13)
- Dad (Daughters against dpp)
- speck (speck)
- phtm (phantom)
- anchor (anchor)
- shf (shifted)
- Dif (Dorsal-related immunity factor)
- PGRP-LC (Peptidoglycan recognition protein LC)
- Idh (Isocitrate dehydrogenase)
- ninaB (neither inactivation nor afterpotential B)
- whd (withered)
- GstE14 (Glutathione S transferase E14)
- per (period)
- tsl (torso-like)
- SPE (Spatzle-Processing Enzyme)
- ouib (ouija board)
- Blimp-1 (Blimp-1)
- Egfr (Epidermal growth factor receptor)
- lqf (liquid facets)
- wdp (windpipe)
- inaD (inactivation no afterpotential D)
- Ncc69 (sodium chloride cotransporter 69)
- Oda (Ornithine decarboxylase antizyme)
- ninaE (neither inactivation nor afterpotential E)
- bdl (borderless)
- Cyp6g2 (Cytochrome P450 6g2)
- Arr2 (Arrestin 2)
- PKD (Protein Kinase D)
- CarT (Carcinine transporter)
- dsb (debris buster)
- nec (necrotic)
- sog (short gastrulation)
- t (tan)
- stops (slow termination of phototransduction)
- Idgf4 (Imaginal disc growth factor 4)
- Npc1a (Niemann-Pick type C-1a)
- Culd (CUB and LDLa domain)
- Fbxl4 (F box and leucine-rich-repeat gene 4)
- vvl (ventral veins lacking)
- wnd (wallenda)
- Acsl (Acyl-CoA synthetase long-chain)
- pug (pugilist)
- Nha2 (Na[+]/H[+] hydrogen antiporter 2)
- jar (jaguar)
- modSP (modular serine protease)
- norpA (no receptor potential A)
- Pdh (Photoreceptor dehydrogenase)
- tim (timeless)
- if (inflated)
- dally (division abnormally delayed)
- GNBP3 (Gram-negative bacteria binding protein 3)
- Mhcl (Myosin heavy chain-like)
- btl (breathless)
- wit (wishful thinking)
- trp (transient receptor potential)
- Pkn (Protein kinase N)
